# primary hyperoxaluria type 3

Organism: Xenopus laevis
Source: Alliance of Genome Resources disease annotations
Evidence codes: IEA electronic annotation

A primary hyperoxaluria characterized by recurring calcium oxalate stones that has material basis in homozygous or compound heterozygous mutation in the HOGA1 gene on chromosome 10q24.2.

Associated genes (1):
- hoga1.L (4-hydroxy-2-oxoglutarate aldolase 1 L homeolog): implicated via orthology, IEA based on HOGA1 (Hsa)

Identifier: DOID:0111672
Synonyms: HOGA1-RELATED CONDITION; HP3; PH III; primary hyperoxaluria type III
Parent terms: is a primary hyperoxaluria
